GO term: negative regulation of extracellular matrix constituent secretion
Species: Mus musculus
Database: Gene Ontology annotations
Description: Any process that decreases the rate, frequency, or extent the controlled release of molecules that form the extracellular matrix, including carbohydrates and glycoproteins by a cell or a group of cells.
Identifier: GO:0003332
Parent terms: is a regulation of extracellular matrix constituent secretion; is a negative regulation of extracellular matrix organization; is a negative regulation of secretion by cell
Regulates: negatively regulates extracellular matrix constituent secretion
Aspect: biological process
Evidence codes: IEA electronic annotation; IGI genetic interaction; IMP mutant phenotype; ISO sequence orthology

Genes annotated directly (4):
- Adtrp (androgen dependent TFPI regulating protein): involved in, IEA; ISO
- Notch1 (notch 1): involved in, IMP (occurs in aortic valve; happens during aortic valve morphogenesis) PMID:26491108
- Tnfrsf1a (tumor necrosis factor receptor superfamily, member 1a): involved in, IGI with Tnfrsf1b (occurs in aortic valve; part of aortic valve development) PMID:26491108
- Tnfrsf1b (tumor necrosis factor receptor superfamily, member 1b): involved in, IGI with Tnfrsf1a (occurs in aortic valve; part of aortic valve development) PMID:26491108
